# NONHSAG013318

Organism: Homo sapiens
Source: miEAA, NPInter precursor

microRNAs (4):
hsa-mir-122 hsa-mir-421 hsa-mir-320a hsa-mir-222
